# cardiac interstitial fibrosis

Organism: Mus musculus
Source: Mouse Genome Informatics, Mammalian Phenotype annotations of single-gene genotypes

formation of fibrous tissue within the interstices of the heart as a result of repair or a reactive process

Genes whose perturbation gives this phenotype (52):
- Aars1 (alanyl-tRNA synthetase 1): Aars1<sti>/Aars1<tm1Slac> PMID:25422440
- Ace2 (angiotensin converting enzyme 2): Ace2<tm1Hira>/Y PMID:16505206
- Agtr1a (angiotensin II receptor, type 1a): Agtr1a<tm1Ecl>/Agtr1a<tm1Ecl> PMID:17607364
- Akap13 (A kinase anchor protein 13): Akap13<Gt(CSJ306)Byg>/Akap13<Gt(CSJ306)Byg> PMID:23658642
- Asxl2 (ASXL transcriptional regulator 2): Asxl2<Gt(AQ0356)Wtsi>/Asxl2<Gt(AQ0356)Wtsi> PMID:19270745
- Atp13a3 (ATPase type 13A3): Atp13a3<em2H>/Atp13a3<+> PMID:38626311
- Atp2a2 (ATPase, Ca++ transporting, cardiac muscle, slow twitch 2): Atp2a2<tm1Fwuy>/Atp2a2<tm1Fwuy> PMID:11679415
- Bcl6 (B cell leukemia/lymphoma 6): Bcl6<tm1Htno>/Bcl6<tm1Htno> PMID:10533607
- Cap2 (cyclase associated actin cytoskeleton regulatory protein 2): Cap2<tm1a(EUCOMM)Wtsi>/Cap2<tm1a(EUCOMM)Wtsi> PMID:26616005
- Chchd10 (coiled-coil-helix-coiled-coil-helix domain containing 10): Chchd10<em8Lutzy>/Chchd10<+> PMID:30877432
- Cmya5 (cardiomyopathy associated 5): Cmya5<tm1Cap>/Cmya5<tm1Cap> PMID:34037836
- Csrp3 (cysteine and glycine-rich protein 3): Csrp3<tm1Crni>/Csrp3<tm1Crni> PMID:9039266
- Ctsl (cathepsin L): Ctsl<tm1Cptr>/Ctsl<tm1Cptr> PMID:11972068
- Des (desmin): Des<tm1Cap>/Des<tm1Cap> PMID:8794866
- Dnm1l (dynamin 1-like): Dnm1l<Py>/Dnm1l<+> PMID:20585624
- Fbxw5 (F-box and WD-40 domain protein 5): Fbxw5<em1Syli>/Fbxw5<em1Syli> PMID:32971071
- Gas2l3 (growth arrest-specific 2 like 3): Gas2l3<tm1d(EUCOMM)Hmgu>/Gas2l3<tm1d(EUCOMM)Hmgu> PMID:28698371
- Hey2 (hairy/enhancer-of-split related with YRPW motif 2): Hey2<tm1Mtc>/Hey2<tm1Mtc> PMID:12454287
- Ighmbp2 (immunoglobulin mu DNA binding protein 2): Ighmbp2<nmd-2J>/Ighmbp2<nmd-2J> PMID:15069027
- Lama4 (laminin, alpha 4): Lama4<tm1Ktry>/Lama4<tm1Ktry> PMID:16204254
- Lmna (lamin A): Lmna<tm3Stw>/Lmna<tm3Stw> PMID:15972724
- mt-Co1 (cytochrome c oxidase I, mitochondrial): mt-Co1<m1Jiha> PMID:18276892
- Mybpc3 (myosin binding protein C, cardiac): Mybpc3<tm1Jse>/Mybpc3<tm1Jse> PMID:10545522; Mybpc3<tm1.1Jse>/Mybpc3<tm1.1Jse> PMID:10545522; Mybpc3<tm1Rmos>/Mybpc3<tm1Rmos> PMID:11909824; 2 more
- Myh10 (myosin, heavy polypeptide 10, non-muscle): Myh10<tm6(Myh9/GFP)Rsad>/Myh10<tm6(Myh9/GFP)Rsad> PMID:17519229
- Myh6 (myosin, heavy polypeptide 6, cardiac muscle, alpha): Myh6<tm1Jse>/Myh6<+> PMID:8614836; Myh6<tm2Jse>/Myh6<+> PMID:24829265; Myh6<tm3.1Jse>/Myh6<+> PMID:24829265
- Mylk3 (myosin light chain kinase 3): Mylk3<tm1Jtst>/Mylk3<tm1Jtst> PMID:20943660
- Mypn (myopalladin): Mypn<tm1.1Epu>/Mypn<+> PMID:25541130
- Nek6 (NIMA (never in mitosis gene a)-related expressed kinase 6): Nek6<tm1Dgen>/Nek6<tm1Dgen> PMID:24763737
- Nono (non-POU-domain-containing, octamer binding protein): Nono<Gt(YHA266)Byg>/Y PMID:31634484
- Nox4 (NADPH oxidase 4): Nox4<tm1.1Ams>/Nox4<tm1.1Ams> PMID:20921387
- Npr1 (natriuretic peptide receptor 1): Npr1<tm1Mae>/Npr1<tm1Mae> PMID:9405681
- Npy1r (neuropeptide Y receptor Y1): Npy1r<tm1Tped>/Npy1r<tm1Tped> PMID:15652259
- Opa3 (optic atrophy 3): Opa3<m1Votr>/Opa3<m1Votr> PMID:18222992
- Plat (plasminogen activator, tissue): Plat<tm1Mlg>/Plat<tm1Mlg> PMID:15631996
- Plau (plasminogen activator, urokinase): Plau<tm1Mlg>/Plau<tm1Mlg> PMID:15631996
- Ppp3r1 (protein phosphatase 3, regulatory subunit B, alpha isoform (calcineurin B, type I)): Ppp3r1<tm1.1Jhon>/Ppp3r1<tm1.1Jhon> PMID:32882262
- Raf1 (Raf1 proto-oncogene, serine/threonine kinase): Raf1<tm1.1Bgn>/Raf1<+> PMID:21339642
- Slc2a4 (solute carrier family 2 (facilitated glucose transporter), member 4): Slc2a4<tm1Mch>/Slc2a4<tm1Mch> PMID:10899071
- Slc4a1 (solute carrier family 4 (anion exchanger), member 1): Slc4a1<tm1Llp>/Slc4a1<tm1Llp> PMID:17056673
- Slc8a1 (solute carrier family 8 (sodium/calcium exchanger), member 1): Slc8a1<tm1Yin>/Slc8a1<+> PMID:11874986
- Sos1 (SOS Ras/Rac guanine nucleotide exchange factor 1): Sos1<tm1.2Rak>/Sos1<+> PMID:21041952
- Tbc1d25 (TBC1 domain family, member 25): Tbc1d25<Gt(IST10205D5)Tigm>/Y PMID:32210723
- Tlr2 (toll-like receptor 2): Tlr2<tm1Aki>/Tlr2<tm1Aki> PMID:14656915
- Tnnc1 (troponin C, cardiac/slow skeletal): Tnnc1<tm1.1Jrpi>/Tnnc1<tm1.1Jrpi> PMID:26304555; Tnnc1<tm1.1Jrpi>/Tnnc1<+> PMID:26304555
- Tnni3 (troponin I, cardiac 3): Tnni3<tm1.1Jdp>/Tnni3<tm1.1Jdp> PMID:22086914
- Tnnt2 (troponin T2, cardiac): Tnnt2<tm2Mmto>/Tnnt2<tm2Mmto> PMID:17556660; Tnnt2<tm2Mmto>/Tnnt2<+> PMID:17556660
- Ttn (titin): Ttn<tm1Brge>/Ttn<+> PMID:19406126; Ttn<tm1.1Isrd>/Ttn<tm1.1Isrd> PMID:20855473
- Uvrag (UV radiation resistance associated gene): Uvrag<Tn(pb-Act-RFP)1.100107015-HRAZhu>/Uvrag<Tn(pb-Act-RFP)1.100107015-HRAZhu> PMID:24081163
- Wrn (Werner syndrome RecQ like helicase): Wrn<tm1Led>/Wrn<tm1Led> PMID:16330174; Wrn<tm1Led>/Wrn<+> PMID:16330174
- Xirp1 (xin actin-binding repeat containing 1): Xirp1<tm1Jl>/Xirp1<tm1Jl> PMID:17766470; Xirp1<tm1Jl>/Xirp1<+> PMID:17766470
- Xlch: Xlch/? PMID:18424640
- Zmpste24 (zinc metallopeptidase, STE24): Zmpste24<tm1Otin>/Zmpste24<tm1Otin> PMID:11923874

Identifier: MP:0005608
Synonyms: interstitial fibrosis of the heart
Parent terms: is a cardiac fibrosis; is a abnormal extracellular matrix morphology
